Organism: Homo sapiens
Source: MSigDB 2026.2.Hs, Human Phenotype Ontology

Members (16):
APC, CHEK2, ZNRF3, CDKN1C, CDKN1B, KCNQ1, TP53, IGF2, MDM2, CTNNB1, CDKN2A, MEN1, PRKAR1A, TERT, CDKN2B, KCNQ1OT1

Set: HP_ADRENOCORTICAL_CARCINOMA
Adrenocortical carcinoma. A malignant neoplasm of the adrenal cortex that may produce hormones such as cortisol, aldosterone, estrogen, or testosterone. [https://orcid.org/0000-0002-0736-9199]
Exact source: HP:0006744
